corneal epithelium
Mus musculus, TISSUES (Jensen lab), knowledge channel; confidence from 1 to 5

Posterior epithelium of cornea: the mesothelial layer covering the posterior surface of the posterior limiting lamina of the cornea; it was once believed to extend to the anterior surface of the stroma of the iris.

Identifier: BTO:0000287
Parent terms: part of cornea
Aspect: BrendaTissueOBO

Genes annotated directly (1):
- Dapl1 (death associated protein-like 1): confidence 4, UniProtKB-RC
